negative regulation of cellular senescence
Sus scrofa, Gene Ontology annotations

Any process that stops, prevents or reduces the frequency, rate or extent of cellular senescence.

Identifier: GO:2000773
Parent terms: is a negative regulation of cellular process; is a regulation of cellular senescence
Regulates: negatively regulates cellular senescence
Aspect: biological process
Evidence codes: IEA electronic annotation

Genes annotated directly: involved in, IEA (13):
- SLC6A6 (solute carrier family 6 member 6)
- AKT3 (AKT serine/threonine kinase 3)
- TWIST1 (twist family bHLH transcription factor 1)
- FZR1 (fizzy and cell division cycle 20 related 1)
- TERT (telomerase reverse transcriptase)
- FBXO5 (F-box protein 5)
- MIF (macrophage migration inhibitory factor)
- RBL1 (RB transcriptional corepressor like 1)
- WNT1 (Wnt family member 1)
- YBX1 (Y-box binding protein 1)
- SIRT6 (sirtuin 6)
- TERF2 (telomeric repeat binding factor 2)
- CDK6 (cyclin dependent kinase 6)
